# sphingosine-1-phosphate receptor signaling pathway

Organism: Bos taurus
Source: Gene Ontology annotations
Aspect: biological process
Evidence codes: IBA biological aspect of ancestor; IEA electronic annotation; ISS sequence or structural similarity

A G protein-coupled receptor signaling pathway initiated by sphingosine-1-phosphate binding to its receptor on the surface of a cell, and ending with the regulation of a downstream cellular process, e.g. transcription.

Genes annotated directly (1):
- S1PR1 (sphingosine-1-phosphate receptor 1): involved in, ISS; IBA; IEA

Genes annotated directly: involved in, IEA (10):
- AKT1 (AKT serine/threonine kinase 1)
- GPR3 (G protein-coupled receptor 3)
- PIK3CB (phosphatidylinositol-4,5-bisphosphate 3-kinase catalytic subunit beta)
- PIK3CG (phosphatidylinositol-4,5-bisphosphate 3-kinase catalytic subunit gamma)
- RAC1 (Rac family small GTPase 1)
- S1PR2 (sphingosine-1-phosphate receptor 2)
- S1PR3 (sphingosine-1-phosphate receptor 3)
- S1PR4 (sphingosine-1-phosphate receptor 4)
- S1PR5 (sphingosine-1-phosphate receptor 5)
- SPHK2 (sphingosine kinase 2)

Identifier: GO:0003376
Synonyms: S1P receptor signaling pathway; S1P-activated G-protein coupled receptor signaling pathway; S1P-activated GPCR signaling pathway; S1P-stimulated signal transduction pathway
Parent terms: is a G protein-coupled receptor signaling pathway; is a sphingolipid mediated signaling pathway
